Organism: Homo sapiens
Source: Harmonizome dataset DISEASES Text-mining Gene-Disease Association Evidence Scores
Set type: disease
Association: gene-disease associations from automated text-mining of biomedical literature
Measurement: association by text-mining

Genes (340):
CSH2 CSH1 LGALS1 AFP PSG9 STARD7 HLA-G ERV3-1 GCH1 GH2 ZNF184 INHA ZNHIT2 ALPG ALPP HSD3B1 ALPL MGAT4A NR0B1 CGB3 ENDOU CTSC FBXW8 CDKN1C CGA
LNPEP ETS2 GH1 PSMD8 NANOG CPM MGAT4B ERVW-1 CGB8 DHFR PSG3 GPC3 SOX17 F2R CUL7 MCAM LVRN SOX2 HOXB6 TEAD3 GATAD1 GCM1 KATNA1 EBF4 TAF7
TFPI2 TP53 CYP19A1 POU5F1 HSPE1 DSCR4 DAB2 TCL1A HPSE PZP GNRHR2 SNTG1 SALL4 CTBS SEM1 ASCL2 SLC6A4 PGF HOXC6 SYNE1 ABCG2 NCAPG MGAT5 SYDE1 HSD11B2
RASGEF1A HLA-A PAEP TGFB1 NFE2L3 PTN CALM3 CALM2 LEP ENPEP HOXA11 CALM1 PIK3IP1 SLC25A5 CSF1R SLC29A2 MED13 PRL AURKB NCR2 IGF2 ANXA5 MAFG ERBB2 LGALS7
UBA2 SMAD3 CDIPT PATZ1 NEK2 PPM1A CDH1 RASA1 RRM2 GNRHR LHCGR PFKFB3 MUC15 PPP1R13B HOXB7 NCR3 HERPUD1 TEAD4 PPME1 GPER1 NEK8 JUN CEACAM1 KIF7 HMGA1
EFNA4 CDX2 ZFYVE1 BOK POU5F1B ESRRA GATA2 STAT3 SPATA7 LEPR SP1 CDH11 NMUR2 EIF2B1 HLA-C PTPRS PAPPA2 PCTP DNASE1 UTF1 SLC25A6 KIT HERC1 PCBP1 MNX1
KRT7 SULT2A1 ERBB4 SLC28A2 CDC123 TF KRT18 SLC1A5 FN1 MCM7 TIMP3 GNRH1 ERH FOXF2 LAP3 FURIN CTSZ NR2F6 PCNA HAUS3 IL1B CNOT2 PDLIM5 GDF3 NSG2
EGFR AKR1C3 POLR1D TFAP2A THRA TGFB3 IK ERBB3 PLIN2 SNRNP40 SIGMAR1 TFAP2C CDKN2A DLX4 PTTG1 B2M NID1 RNF31 CSHL1 WASH7P NCR1 WASHC1 LDHC WASH6P ESR1
SDC3 GPR162 RXRA LAMA2 TAGLN2 MME ACOT1 MCM4 ABO NR1H2 ASMT SYN2 DCN SLC29A1 STS ESRRB GJA5 GALP ITGA5 SERPINA4 TIMP1 DIO3 CAPN1 P2RY6 CALR
PAK4 CGB7 CGB5 ASCL3 DNTT PI3 S100P MCM6 PDGFB ABCB5 HAPLN1 MIB1 B4GALT6 FLT1 DIO1 SLCO2B1 CENPV TMEM245 PARD6A FGF4 HRAS PEX1 SLC27A1 SLC22A2 IMPDH2
CASP3 JAK2 SMUG1 DUSP5 OSM EEF1A2 AANAT USP7 CLIC1 ACTG1 GPC1 PNMA2 CASP14 KMO MMP2 RAET1E SYN3 DNM1 HES4 TNF RPS6 DNAH8 TFRC FUT2 HOPX
SRY MAF PCSK6 CUTA RGN HES2 PCSK7 PAOX ACSL6 CUBN ERAP1 NFE2 SLC11A2 SLC6A2 PLIN1 ACSL5 SULT2B1 ACTB WNT5A ADCYAP1 MAFF FGF19 TIA1 GOT2 LDHA
ACSL4 DKK1 ENO2 PTER GZMB ABCB6 CEACAM5 MUC3A SOX3 FOXD3 ZNF185 MEGF6 CHFR HHAT RPSA CD200 FASLG FOSB HAS2 FOSL1 JUND PAK1 MUC4 PARK7 CCNA2
F10 EZR CCNE1 HBEGF INHBA SDC2 SLC22A3 CBLIF HLA-DRB1 PGR TAP1 PPARG AHR ODC1 MMP10

Gene list: placenta cancer
